MP_DECREASED_EYE_ANTERIOR_CHAMBER_DEPTH
Mus musculus, MSigDB 2026.2.Mm, Mammalian Phenotype Ontology

reduced distance between the iris and the cornea at the center plane (maximum distance) of the eye anterior chamber compared to controls

Exact source: MP:0031212

Members (6):
Rock2 C1qtnf5 Pxdn Adamts10 Lmx1b Limk2
